Organism: Homo sapiens
Source: Enrichr library TISSUES Curated 2025
Set type: genes or proteins expressed in a tissue or cell type
Resource: https://tissues.jensenlab.org/Search

Genes (27):
AMBP, AMY2B, ASAH1, B2M, CD55, CD59, CSF1, DNASE1, EPX, FBF1, FBLN5, FN1, GAA, GALC, HAMP, KLK1, LYZ, MASP2, PLPPR2, RNASE1, RNASE2, SCGB1A1, SERPINA1, SFTPA2, TNFRSF1A,
TNFRSF1B, TTF2

Gene set: URINE
